Compound: GALLAMINE TRIETHIODIDE
Species: Homo sapiens
Database: DSigDB
Evidence: PubChem bioassay activity

Targets (3):
- GNAI1 (G protein subunit alpha i1)
- RGS12 (regulator of G protein signaling 12)
- EHMT2 (euchromatic histone lysine methyltransferase 2): Potency 0.3548 uM
